Organism: Drosophila melanogaster
Source: Gene Ontology annotations
Aspect: biological process
Evidence codes: IBA biological aspect of ancestor; IEA electronic annotation; IMP mutant phenotype; ISS sequence or structural similarity

Genes annotated directly (8):
- nompB (no mechanoreceptor potential B): involved in, IMP PMID:24768000; IBA
- IFT46: involved in, IEA; IBA
- Ttc30 (Tetratricopeptide repeat domain 30): involved in, ISS; IBA; IEA
- Oseg2 (Outer segment 2): involved in, IMP PMID:24768000; IBA
- CG15701 (uncharacterized protein): involved in, IEA; IBA
- dila (dilatory): involved in, IMP PMID:21750193
- fu (fused): involved in, IMP PMID:24768000
- cos (costa): involved in, IMP PMID:24768000

Genes annotated directly: involved in, IBA (6):
CG13074, CG42366, CG6652, IFT52, IFT54, IFT57

Further genes annotated to more specific terms (12):
- btv (beethoven)
- Cby (Chibby)
- CG3769 (uncharacterized protein)
- Cluap1 (Clusterin associated protein 1)
- IFT20
- IFT43
- Oseg1 (Outer segment 1)
- Oseg4 (Outer segment 4)
- Oseg5 (Outer segment 5)
- Oseg6 (Outer segment 6)
- rempA (reduced mechanoreceptor potential A)
- Ttc26 (Tetratricopeptide repeat domain 26)

GO term: intraciliary transport
The bidirectional movement of large protein complexes along microtubules within a cilium, mediated by motor proteins.
Identifier: GO:0042073
Synonyms: intraflagellar transport; intraflagellar transport involved in cilium organization; intraflagellar transport involved in microtubule-based flagellum organisation
Parent terms: is a transport along microtubule; part of cilium organization
Child terms with annotated genes: intraciliary anterograde transport (1); intraciliary retrograde transport (18); intraciliary transport involved in cilium assembly (4)
